# Liver neoplasms

Organism: Homo sapiens
Source: DisGeNET, all sources
Class: Neoplastic Process

Score 0.3 or more (150):
TP53 CDKN2A KRAS MYC PPARA TERT GNMT APC IGF2 TGFA NR1H4 FHIT ASNS AHR CTNNB1 HGF STAT3 TNF TNFSF10 NR1I3 GPC3 GJB1 HRAS NFE2L2 CSF2
ESR1 IL2 SERPINE1 CYP2E1 ATP7B CCND1 CDKN1B SLC2A1 BRAF MAPK14 IFNA1 PPARG SCD IFT88 HMOX1 JUN SMAD4 NEAT1 MALAT1 HULC ANXA2 CSF3 EFNB2 FOSB HCFC1
KRT8 RAF1 FST DICER1 EGLN3 DCD MIR29A NAT2 ABL1 ANXA4 ANXA7 APCS ATF3 CCNH CDKN1A CHN2 CIDEA CCR4 CPT1B CRABP1 GPX2 GPX3 GRIK2 GSTM1 HIF1A
HNF4A IL12A IL12B ITIH1 KRT18 LTF MYO5B SLC11A2 OAT ABCB1 PLS1 PRKCE PSMA4 PTEN PTPRO SIX3 SRMS TCF4 TOP1 TOP2A TRIO UGDH XPA XPC BAP1
HERC3 LARGE1 PTER NCOR1 TNK2 NDRG1 CGREF1 YIF1A ESM1 TTC39A WSCD1 NUDCD3 EXOSC2 HEBP2 PHGDH TOX3 SNX10 SLC40A1 ZDHHC2 NOP16 ASH1L DPP10 TRMT11 CLSTN2 DDX54
CCDC134 COL18A1 PDRG1 RTP3 HSDL2 MACIR WDR17 TMEM132D ABTB3 SNHG11 MACROD2 SLC38A9 LINGO2 TTLL9 PRICKLE2 DACT2 ADAMTS17 HIGD2A FLCN STAC3 NUDT7 GADL1 ZSCAN22 SPATA21 ACOT1

Score 0.1 to 0.3 (131):
HAMP, INSR, CASP3, MET, PTGS2, FOXM1, APRT, FAS, CDK1, IL10, SKP2, HNF1A, TFRC, ABCC3, PCNA, CAD, CCNE1, G6PD, SMAD2, MCM7, PTK2, RGN, ABCA1, AKT2, C3,
CTSB, DNMT1, DNMT3B, LPAR1, GJB2, HPRT1, IL6ST, MME, ABCB4, PLAU, PPAT, ING3, ACOT12, MIR195, MIR93, A2M, ALDOC, AKR1B1, ASIP, CAPN3, CASP8, CASP9, CDH1, CSK, CTSL,
DNMT3A, ENG, EP300, FTH1, GC, HNRNPA2B1, HNRNPD, MECP2, MT-CO1, MT-ND5, NFE2L1, PFAS, POLG, SRSF1, SHC1, SRF, TEK, TGFBR2, VAV1, XDH, GMPS, CARM1, TXNIP, IQGAP2, MTHFD2,
CADM1, FOXP1, UACA, PPP1R9A, SAV1, SLC66A3, MCM9, MIR106B, MIR145, MIR18A, MIR181C, MIR25, MIR96, RELA, BRCA2, WT1, SMPD1, TRIM28, AFP, AKT1, ALB, BCL2, BRCA1, CYP1A1, EGF,
EPO, MSH6, HBB, HSPG2, IL1B, IL6, LDLR, MLH1, MSH2, NAB2, PIK3CA, PIK3CB, PIK3CD, PIK3CG, REST, STAT6, TGFB1, VEGFA, PROM1, TRIP13, POU6F2, PALLD, RPGRIP1L, INPP5E, CC2D2A,
ZFTA, PALB2, TMEM67, DIS3L2, H19, DNLZ

Score below 0.1, mostly text-mined (1143):
MIR122, APOB, CYP3A4, EGFR, IGF1, MAPK1, APOA1, CAT, FASN, TBC1D9, SLC12A9, FN1, G6PC1, CXCL8, LEP, DLC1, YAP1, SETD2, AGT, AR, ARR3, BSG, CASR, CD44, ABCC2,
CRP, CXADR, CYP1A2, CYP2B6, FUT8, GABPA, IL1A, PRKAR1A, CXCL12, SPG7, NR1I2, SPHK1, TRIM13, HPSE, SMUG1, CD274, CXADRP1, PARP1, APOE, ARNT, CDX2, E2F1, EGR1, EPHB2, GH1,
IGF1R, MAT1A, MAT2A, MCL1, MFAP1, MMP2, ODC1, SERPINA1, POLD1, SLC5A5, TAFAZZIN, TTR, CIB1, SIRT1, MEG3, KLHL1, MIR21, SYCE1L, H3P10, AGTR1, ALOX5, AQP9, ASS1, CAV1, CEBPB,
COL11A2, CYP19A1, NQO1, DNASE1, ERBB2, EZH2, ACSL4, FGF2, FGFR4, MTOR, GGT1, GLB1, GLUL, HDGF, HK2, HSPA5, IFNA13, IGFBP1, IRF1, CYP4F3, SMAD3, MMP9, MYCN, NME1, NRAS,
PCK1, PCK2, PKM, PLAT, PRKAA1, PRKAA2, PRKAB1, MAPK8, RENBP, SLC10A1, SNAI1, SYT1, TFR2, THY1, TNFRSF1A, VDR, CNBP, ABCG2, IL24, KLRK1, MAT2B, PNPLA2, GORASP1, SMYD3, WNK1,
MIR34A, PIM3, KLRC4-KLRK1, ADM, JAG1, AHSG, ALDH1A1, AMPD1, BIN1, ANGPT2, APOC3, AVP, CEACAM1, BLVRB, BMI1, SERPING1, CD59, CD81, CDKN3, CEBPA, CLU, CLTC, KLF6, MAP3K8, CRK,
CRYZ, CCN2, CTNND1, CYP2J2, CYP3A5, CYP27A1, DDIT3, DECR1, TIMM8A, F9, PTK2B, FGL1, FOS, FXN, GAPDH, GCG, GHR, GLI2, HFE, HK1, HLA-A, FOXA2, HP, HPN, HPX,
HSF1, HSPA9, HSPB1, DNAJB1, ICAM1, IDH1, IFI27, IFNG, IL15, IL18, INS, KDR, KRT19, STMN1, LEPR, LTB, EPCAM, MDM2, MIA2, MPG, ABCC1, MST1, MTHFR, MVK, NEK2,
NRF1, NTS, PAEP, PLA2G1B, PLG, PLK1, PML, PTPA, MAP2K1, MAP2K7, PRLR, PSMD9, PSMD10, PTPN11, PEX5, RBP4, SAT1, SATB1, CCL2, CCL4, SFRP1, SLC6A2, SOX2, SPP1, SST,
STAT2, STK11, ADAM17, TFPI, THBS1, TIAM1, TLR3, TLR4, TPO, HSP90B1, TTF1, UCN, VTN, YWHAZ, PRDM2, CXCR4, AIMP2, MIA, MLRL, AXIN1, DYNLL1, IRS2, BECN1, DLK1, NRP1,
P4HA2, SOCS3, KL, ADIPOQ, GRAP2, TP53I11, DLEC1, FGF19, ABCB6, ABCC4, AKR1A1, ZNRD2, CCT4, AHSA1, CXCR6, DCTN6, PPARGC1A, LYVE1, GADD45G, CHEK2, PHLPP2, SULF1, RNF19A, POLDIP2, FGF21,
HAVCR1, DKK3, PDCD4, IL22, TMED7, TRPM7, VPS53, CHPT1, NDRG2, SUGP1, MARCKSL1, DHDDS, ACY3, MAL2, HJV, ARID2, IFNL1, TICAM2, ST20, MIR100, MIR130B, MIR143, MIR198, MIR205, MIR221,
MIR30E, MIR449A, MIR451A, MIR492, MIR506, GGTLC5P, GGTLC3, GGT2P, GGTLC4P, CD24, TMED7-TICAM2, IFNL4, PERCC1, LOC110806263, H3P23, A1BG, SERPINA3, AADAC, ABL2, ABO, ACACA, ACAT2, ACHE, ACO1, ACO2,
ACTB, ADH1B, ADH5, ADH6, ADRA1B, ADRA1A, ADRA2B, AP1G1, AFM, ALDH3A1, ALDH1B1, ALK, ERGIC1, AMPD2, AMY1A, AMY1B, AMY1C, ANGPT1, APOF, APEX1, BIRC3, XIAP, BIRC5, APLP2, APOBEC1,
APP, AREG, ARF6, ASGR1, ASL, SERPINC1, ATM, ATP7A, BAX, BCL2A1, PRDM1, CXCR5, BMP4, BMP6, BNIP3, BRS3, BTC, TSPO, C2, CACNA1S, DDR1, CAST, RUNX2, SERPINA6, CBS,
CCK, CCNA2, CCNB1, CCNG1, CD1D, CD14, SCARB1, CDC20, CDC25A, CDC25C, CDH13, CDH17, CDK4, CDK9, CDKN2B, CDKN2C, CDSN, CEACAM5, CEL, CENPE, CFL1, CHRM3, CLCN3, CLIC1, CCR1,
CCR7, CNN1, CNTF, COMT, COX8A, CPB2, CR2, CREB1, CRH, CSE1L, CSRP1, CTAG1B, CTSE, CTSH, CYP1B1, CYP2B7P, CYP2D6, CYP7A1, CYP11A1, CYP17A1, CYP21A1P, CYP24A1, CYP27B1, CYP51A1, AKR1C1,
DDT, DFFB, DHCR24, DLD, DNAH8, DPYD, HBEGF, DUSP1, DUSP6, E2F3, TYMP, EDA, S1PR1, EDNRA, EFNA1, EFNA5, EPHA2, EIF4E, ELAVL3, ENSA, EPHA1, EPHB4, EPHB6, ERBB4, ERCC2,
FBL, ESR2, EXT1, F2, F2R, F2RL1, FABP1, ACSL1, ACSL3, FAH, FBP1, FCAR, FCN2, FER, FGF4, FGF13, FGFR2, FGR, VEGFD, FOXC1, FOXO1, FOXO3, FLT1, FLT3LG, FLT4,
FMR1, FOLR1, NR5A2, FUT1, FUT6, GALK1, GALNT1, GALT, GATA4, GATA6, GBA1, GBA1LP, GCK, GFI1, GGT5, GLS, GNA12, CCR10, GPR42, GPX1, NR3C1, GSK3A, GSK3B, GSTA1, GSTT1,
GSTZ1, GUSB, GZMB, H1-0, H2AX, HBE1, SERPIND1, HINT1, HMGCR, ONECUT1, PRMT1, HES1, HSPA4, HSPB2, HSPD1, HTN3, IBSP, ID1, IDE, IDH2, CFI, IFNA2, IFNA5, IFNB1, IGF2R,
IGFBP3, IGFBP4, IK, IL1RN, IL6R, IL9, ILF3, CXCL10, INSM1, PDX1, IREB2, IRS1, ITGA7, ITGB1, ITGB3, JAK2, JUNB, JUND, KIT, KLRC1, KNG1, RPSA, LDHB, LECT2, LGALS1,
LIF, LIPE, LMNA, LPA, LRP6, LRP5, BCAM, LYZ, MARCKS, MXD1, SMAD1, SMAD6, SMAD7, MAFG, MAGEA1, MAGEA4, MAL, MAN2A1, MAOB, MAZ, MBL2, MC4R, CD46, MAP3K5, RAB8A,
MGAT3, MICB, CXCL9, MIP, MMP3, MMP14, MRC1, CITED1, MSI1, MT1F, MT1M, MT-CO2, MTTP, MUC1, MUC2, MUC4, MUTYH, NASP, SEPTIN2, GNE, NOS3, NOTCH2, NOTCH3, NPAS1, NTRK2,
DDR2, NUP88, OGG1, TNFRSF11B, P2RX5, P2RY2, FURIN, PAK1, REG3A, PC, PDGFRA, ENPP1, ENPP3, PECAM1, SERPINF1, CFP, PFKFB4, PFN1, PGK1, PHB1, PITX2, PKLR, PLA2G4A, PLEC, PLOD2,
PLXNB1, PON1, PPIB, PPM1A, PPP2CA, PPT1, PRKACA, PRKD1, MAPK3, MAPK6, MAPK9, EIF2AK2, PRL, PROX1, HTRA1, PSAP, PSG5, PSMA6, PSMD7, PTBP1, PTCH1, PTH, PTPN1, PTPN3, PTS,
PVT1, RAD51D, RARB, RASGRF1, RBMY1A1, RBP1, RDX, RNASEL, ROS1, RPE65, RPS6KB1, RRAD, S100A9, SAA1, SAA2, SARS1, SERPINB3, SERPINB4, CCL3, CCL5, SFRP2, SFRP4, SFRP5, SHBG, PMEL,
SIX1, SKIC2, SLC1A5, SLC2A3, SLC2A5, SLC4A1, SLC5A1, SLC5A2, SLC6A3, SLC6A4, SLC22A5, SMARCA1, SMARCB1, SMARCE1, SOAT1, SOD1, SOD2, UAP1, SPARC, SPINK1, SPINT1, SRC, SREBF1, SREBF2, SRP9,
SSTR4, ST14, STAT1, STAT5A, STAT5B, SULT1E1, ELOVL4, STK4, AURKA, SULT1A1, SULT2A1, SYP, TAGLN, SERPINA7, TBP, TBX3, ZEB1, TCOF1, PRDX2, TEAD1, NR2F2, TGFBI, THBS2, THPO, KLF10,
TIMP1, TIMP2, TIMP3, TK1, TKT, TLR2, TP53BP1, TSPY1, TXNRD1, TYMS, TYRO3, UBE2B, UBE2I, SUMO1, UROD, USF1, USF2, UVRAG, VIM, VIPR1, WNT1, WT2, XBP1, YY1, ZNF24,
ZNF148, ZNF185, ZMYM2, BTG2, PAX8, SEMA3B, ST8SIA4, CP20, MAFK, TFPI2, STAM, ADAM12, RASSF7, HMGA2, SLC7A5, GATD3, BAS, TKTL1, ARID1A, AXIN2, DYRK3, PARG, IKBKG, FCN3, LGR5,
BHLHE40, PDLIM4, TP63, ABCB11, NCOA1, SOCS1, PDE5A, TNKS, RIPK1, TNFSF13, TNFRSF10B, TRIM24, CFLAR, HDAC3, APLN, CDC123, FUBP1, HSPB3, KALRN, TM4SF5, ANGPTL1, CLDN6, CLDN1, DIRAS3, USP6,
MTA1, AIFM1, LPAR2, ARHGEF2, SLC33A1, DCLK1, LRRFIP1, NOLC1, MSC, PDLIM7, NHERF1, MED23, HAND2, ATG5, ADAMTS1, EEF1E1, BAG3, MACROH2A1, BCAR1, BABAM2, AKAP12, GREB1, HDAC9, KMT2B, GIT2,
KEAP1, CUL7, ZBTB24, IQSEC1, MFN2, MVP, SCO2, SGK2, ACTR1A, ARL4C, LRPPRC, ARFRP1, LPAR6, ZNF197, TSHZ1, MSLN, RABEPK, FSTL3, LANCL1, CITED2, TUBB3, NDC80, TUBGCP3, OLFM1, VAV3,
GPNMB, NCOA2, SEMA3C, ATG7, ANP32B, MRPL28, GNLY, SLCO1B1, MYL12A, EBP, NFAT5, MAP3K2, NCKAP1, GJB6, C1QL1, UTS2, SUB1, APOBEC2, KDELR1, EBNA1BP2, CKAP4, KCNQ1OT1, SDS, SLC27A5, TLK2,
WWP1, ADAMTS13, FSTL1, RASSF1, DDX20, KLHL2, TREX1, ATF5, ZHX2, MMRN1, RAB18, RPIA, DKK1, PTGR1, KDM1A, PEG10, SEPTIN6, PMPCA, JMJD6, PHLPP1, EXOC7, SIRT4, SIRT3, NCS1, ETHE1,
SUZ12, SRRM2, TSPAN15, CCNDBP1, TRIM29, SGK3, BRD1, BCL2L13, MTCH2, RAD54B, PRDX5, PART1, SAMHD1, PNKD, HERC4, MYCBP, GNL3, SLC17A5, SND1, B9D1, BBC3, DKK2, GLS2, GPR162, RBMS3,
HPGDS, SLCO3A1, TRIB2, RGCC, NXT1, UHRF1, HCFC2, TBX21, STOML2, NOX4, DELEC1, HDGFL3, TAS2R13, FOXP3, RMDN1, ING4, EGFL7, MZB1, GOLM1, ATRAID, TRPV2, RASD1, TUBA8, ANLN, KRT20,
UGT1A6, PAF1, FBLIM1, SARS2, PINX1, TUG1, LAMTOR1, SLC52A1, ENOX1, AKIRIN2, RMDN3, YY1AP1, ADI1, ZNF654, LARP6, DRAM1, LAPTM4B, SMPD3, SYBU, CCDC88A, KDM3A, HDAC8, GSDMB, GABRQ, APOM,
SULF2, DIABLO, PNO1, PSMG2, CTNNBIP1, ACKR3, AKR1B10, TIGAR, GOPC, SALL4, GFOD3P, THAP11, AICDA, BIRC6, ARID1B, SYT13, GPR107, ANKRD36B, TRIB3, NLRC4, IL21, APOBEC3G, IGAN1, GAS5, TP53AIP1,
ERVK-6, PRSS22, VSIR, HIF3A, VKORC1, GGCT, FTO, MRPL24, LIN28A, VASH2, HDAC11, LPCAT1, NANOG, SCD5, WLS, PUS1, ULBP1, PNPLA3, COASY, MAGED4B, CDCA3, PARP9, CRISPLD2, RAB34, CTTNBP2,
TKTL2, ATRIP, SETD3, RHBDD1, SARNP, MAP3K21, MAK16, COL25A1, C19orf48P, MASTL, RERG, NKD1, SLC25A21, UAP1L1, ISX, GGTLC1, MYL12B, DBA2, APOA5, TPPP2, H3C14, IQGAP3, ACMSD, SLCO6A1, SELENOM,
ZNF542P, PDIK1L, SIK1, PLB1, GPBAR1, LRATD1, RMDN2, SGO1, KLB, DDX53, GSX2, SENP5, FOLH1B, CTAG1A, TMEM9, MPV17L, IL4I1, IFNL2, IFNL3, HCCAT5, SLC13A5, MIR7-3HG, ARMH1, SLC6A19, GLDN,
GSTK1, SNHG5, LIN28B, LIAT1, SH2D5, GPRACR, HOXB-AS3, MIRLET7I, MIR107, MIR144, MIR148A, MIR149, MIR150, MIR193A, MIR210, MIR215, MIR224, MIR23B, MIR24-1, MIR27B, MIR30B, MIR34C, MIR17HG, MIR375, MIR378A,
MIR424, MIR429, MIR433, MIR409, MIR494, MIR520E, MIR500A, MIR483, SNHG6, UCA1, OCM, SCARNA22, MIR592, MIR92B, MAGED4, KRT8P3, CCR2, AD11, MIR1228, MIR4262, LINC01672, OCLN, MICA, TMX2-CTNND1, ERVK-2,
ERVK-12, ERVK-22, H3P12, LINC00554, ERVK-11, LINC00210, PGR-AS1, MIR6809, GATD3B, LOC102724197, LOC102724562, TP53COR1, ENPP7P13, MTCO2P12, ERVK-32, MAPK6-DT, H3P9, H3P28

UMLS: C0023903
